PHOX2B
Homo sapiens, miEAA, miRTarBase mature

microRNAs (10):
hsa-miR-4272, hsa-miR-181c-5p, hsa-miR-4262, hsa-miR-181d-5p, hsa-miR-181a-5p, hsa-miR-548at-5p, hsa-miR-543, hsa-miR-7109-3p, hsa-miR-181b-5p, hsa-miR-9-3p
